GLMP (glycosylated lysosomal membrane protein)
Homo sapiens, ChEA3 tissue library, skin

Content: genes co-expressed with the factor in samples of this tissue

Co-expressed genes (300):
MMP17, HEXA, ST3GAL4, MFSD12, CD63, CTSF, TNFRSF14, MLPH, CYB561A3, HMG20B, CYGB, CLCN7, CYP27A1, MSC, SFTPC, HPS1, NAGLU, CABLES1, AMDHD2, CTSA, UAP1L1, TMCC2, DPP7, SOX10, RENBP,
VAT1, MRPL44, GYPC, GMPR, GPR143, TBX2, DIPK1C, CRYL1, LGALS3, QPRT, HACL2, CYP2U1, TPP1, MLANA, PEPD, VEGFB, CITED1, WDR81, PPP1R37, MICAL1, PLOD3, NHLRC4, TBC1D7, TRIM63, PCDHGC3,
TRPV2, PIR, TTYH2, C1orf216, LZTS1, RAB32, ARL2, SSTR4, PNMA6A, GPAT4, GHDC, TMEM140, EMP3, CEMP1, SNX8, TBC1D16, CLEC11A, TPCN2, IL17D, LGI3, KCNAB2, MAP3K11, RP11-240G22.1, TYRP1, SLC5A10,
WIPI1, TEKTIP1, ARPC1B, RPP25, MCOLN1, RTN2, HSD17B14, EMC10, TNFSF12, CORO7, DNASE2, FAM53B, NINJ1, C19orf12, SYNGR1, FBXW5, GNPTG, MTMR9LP, RHOQ, CTSD, RNASEK, CAPN3, TMEM219, ABCD1, TSPAN10,
SLC1A4, BRI3, BMF, ANXA5, LGALS3BP, NPC2, MIMS2, ASAH1, OCA2, SHFL, SLC4A2, TMEM98, SFXN3, TYR, GBA1, FOXD3, P2RX7, ORAI3, HRH2, CD99, CRTAP, B3GAT3, PARVB, FNDC10, SLC35B2,
PGAP6, GNG7, SPON2, TPGS1, FAM167B, CTNS, ITPKB, GRN, C1QTNF5, TAMALIN, HPCAL1, QPCT, CD81, EPHX1, SELENBP1, HS1BP3, SERF2, STAT2, ATP10A, TUBB4A, PLEKHM2, VSTM2B, FBLL1, SMPD1, RAB3IL1,
SGK1, NAPA, MXD4, GSTO1, VPS18, CCL3, GRINA, PLP1, TSC22D4, PBXIP1, APBB1, PEBP1, ACCSL, IRF4, PNKD, SCPEP1, C8G, SAT2, SERPINF1, TMEM147, SLC6A8, LRP3, SQSTM1, STXBP1, PTTG1IP,
PAX3, SHISA4, TMEM120A, ARMC9, RAB27A, PSD2, ABR, ACADS, PARP10, TTYH3, TANGO2, PSEN2, RP11-403P17.5, TEX264, CCN3, SLC67A1, IFFO1, TSPAN4, YIPF3, SDCBP, HSF4, AIP, IRF9, CBX3P7, ATP6V0D1,
SIRT2, PAQR8, TDRD7, SLC38A7, RHBDD2, HOXD1, ATP6V1E1, DIP2C, FLYWCH1, PMEL, OR7C1, LRRN4CL, SLC23A2, ATP6V0B, NSG1, MCRIP1, NEU1, RTL8C, CDK2, HRK, PLEKHA4, SCARB1, LLPAC-136A2.1, GPAA1, CORO1B,
TMEM240, PLEKHO2, SMIM29, SLC18B1, SLC45A2, GPNMB, UBB, CDIPT, ATP6AP1, ARMCX6, NR0B1, SUMF2, SEPTIN4, SCAMP3, LY6E, CTSL, SHISA5, COMT, MVB12A, APH1B, GPR137B, ACP5, DSTYK, MITF, TMEM121,
CNP, PIK3CD, OAZ1, GNPDA1, CUTA, RRAGD, SPNS1, BACE2, PFKM, CCDC154, PSMB4, YIF1B, DUSP3, TRIB2, DPP4, THAP3, CNPPD1, S100A13, USF2, GPR137, PCDHGA12, CYBA, FCRLA, RADIL, SPG21,
WBP2, TFPT, PKIG, PLXNC1, HEXB, ATP6V1F, GSDMD, CTSZ, CYSTM1, KANK2, MGAT5B, RNPEPL1, BCL2A1, AGPAT2, CTSK, ERGIC3, C10orf90, FBXO7, ARMCX1, FCGRT, ARSA, CCDC106, CHCHD6, GET3, C16orf86
